# STAT2

Organism: Mus musculus
Source: Enrichr library JASPAR PWM Mouse 2025
Set type: genes with a predicted binding motif of a transcription factor near the promoter
Resource: https://jaspar.elixir.no/

Genes (2500):
Nme7, Ifnk, Ppargc1a, Ltbp3, Bicral, Dhx58, Slc25a2, Sirpb1a, Pef1, Ccdc188, A1cf, Nol7, Rbbp9, Edaradd, Trim13, Scn3a, PRAMEF7, Pik3cg, Snx33, Pax4, Pum1, Ttc1, Lyplal1, Nek9, Epha3,
Polr2k, Ercc6, Dennd1c, Cd36, Tmem209, Ocstamp, Wif1, Abcc2, Cdk19, Cdh6, Or6a2, Borcs7, KIR2DL4, Armcx5, Trim29, Pkn3, Tigd2, Naif1, Ifit3, SPINK9, Fam171b, Rcbtb1, OR5P3, Myt1l, Traf3ip2,
H2BW1, ZNF280B, Coq3, Gpr156, Snd1, Ttc5, Adam22, Sfswap, Cdc14a, Cd300c, Ccdc78, LOC107987479, Kif5b, Sntb2, Krtap3-1, OR7E24, Taf12, Noc2l, Zfp608, Foxo1, Slc24a4, Adgrg4, Chgb, Tbrg4, Dync2i2,
Cbarp, Dhrs7b, Stx18, Orai2, Shroom1, Pigm, OR2AJ1, Il23r, Or2t1, OR5B2, Pou6f2, Slc1a1, Ttr, Hdgf, Eif4g1, Sema6a, Dcn, Fxyd1, Usp7, Nlrp10, Fbxo43, Cutc, Psd4, Misp, Glb1,
Pcdha9, Actr2, Chl1, Lhx6, Taf5, Tigit, Ttc21b, Or10g9, Spag17, Ddx1, Tbx21, Pmp22, Pxmp2, Magt1, Usp1, Vax1, Dync2i1, Arid3c, DNAH7, Rngtt, Glyatl3, ZNF582, Tcp1, Slc32a1, Klf8, Vdr,
L1td1, Phkg1, Adam2, Rfc2, Add3, Ankrd40, Tex15, Ccdc107, Adgrb3, Cd209a, Gulp1, H2aj, Eci2, Mpp3, Tmem192, Or2l13, Tmem220, Nts, Rabl6, Mbd4, Trmt10c, Hoxb13, G6pc3, Zbtb7a, Wdr24,
Hnrnpf, Tbca, Klk6, Trp53rkb, Tmem273, Catip, Nherf4, Fbxw9, Pi4k2b, Slc26a7, Glmn, Slc39a2, Ctso, Dcaf17, Or11h7, Gimap5, Heatr5b, Il21r, Avl9, Kbtbd6, Grid2, Or5m3, ZNF845, Nabp1, Oosp2,
Zmym5, Kcnab1, Tmem134, Kcnj14, Acad10, CYP3A5, Melk, Chrna9, Spmip2, Coq4, Fyn, Ptprc, Slc9a8, Rmnd1, Ttc14, CCZ1B, Malsu1, HBA2, Vwc2, Dek, Tcf7l2, Lyrm2, Ankrd55, Ap1g2, Atxn2,
Actl6b, Ash2l, Ywhag, Zmynd15, Ptp4a1, Klhdc2, Ubtfl1, Morf4l2, Il17f, Rmp64, Rnase10, Nupr1, Cd300lf, Ugt3a2, Nudt9, Nsun7, Shcbp1, Mindy1, Defa6, Cimip3, Zzz3, Ppp2cb, Fkbp9, Mbtps2, Herc4,
Hoxc6, Mrpl1, Rrp9, Lgi4, Pcsk6, Glt8d1, Gap43, YY1AP1, Thoc2, Rora, Tmem26, Ak9, Tmprss4, Ncapg, Pgrmc1, Rmc1, Mmgt1, Crls1, Lyl1, Prkcg, Vac14, Mrps35, Wdhd1, Rps23, Rasl12,
Stat5a, Rcan1, Trmt9b, Tnfsf4, Atp6v1c1, Rnf17, Polg2, Pfdn1, Il22, HLA-DRA, Hspa12a, Ebag9, Or5d18, Or56b1, Agtr2, Tlcd4, Fam171a1, Adgrf3, Uggt1, Dnm1l, Rack1, Fam170a, Krtap3-3, H2bc13, C1s1,
Tcim, Ugt2a1, Ripk2, Bcl7b, Ptdss2, Cdk5rap1, Catspere1, Prdx5, Gstm3, Cdc73, Plscr1, Foxk1, Hspb6, Fpr2, Ppef1, Mpz, Tmem140, Mycn, Izumo4, Rtl1, Wdr70, Zic1, Gstp1, Arx, SLX1A,
Ros1, Snn, Dcph1, Enam, Znf83, Napepld, Pom121l12, SULT1C4, Atp6v1f, Ca2, Ascl4, Sat2, Capn13, Brk1, Rab33b, Zfp827, Sec23ip, Ssbp1, Pbx1, Or8b3, Rimbp2, Tmem232, B3gnt5, Timp4, Brms1l,
Mtif3, Dusp21, Ttf2, Aamdc, Flt3l, Zeb2, Amhr2, Chrm2, P2rx7, Tsg101, Dnaaf6, Qrfpr, Rpl5, Clstn1, Rsrc2, Spata46, Casp8, Aoc1, Casp1, LY6S, Dnajc5, Snx14, Sycp3, Pparg, Kbtbd2,
Csrp1, Bdh1, Armcx1, Ppp1r10, Mettl16, Il10rb, Ssbp3, Tfeb, Eno4, Mia, Rrs1, Tspyl4, Kbtbd7, Rwdd2b, Cdc42ep1, Ptch2, Kif2c, LOC112694756, Pcdhb12, Cops8, CYP2A7, Cks2, E2f2, Gemin6, Nphp1,
Stk31, PNMA6F, Tafa1, Chrac1, Drc12, Ear3, Atp6v1b1, RSPH3, Zfp652, Adcy7, Gatad1, Mfap3l, Rbm38, Rap1b, Cfap44, TGIF2LY, Hgd, Elane, Rptn, Rab1a, Tmt1a, Hilpda, Fbll1, Or2ag2, Emc2,
Gli2, PPAN-P2RY11, Tox, Ccn2, Gimd1, Or5k3, Krt222, Trim10, Ubxn1, Nmnat2, Rps6ka3, Kitl, Akt2, Or4d10, Myo1e, Dnajc8, Ugt1a6a, Nprl3, Ctnna3, Pno1, Pif1, Tmem69, Cwc15, Rph3a, Slc51b,
OR56B4, Lrrc63, Fuz, Cacna2d3, Dzip1, Ganc, Abhd16a, Gpx8, Kif13b, Zmynd11, Atp5f1a, Oprl1, Ggt6, Stc1, Fhit, Dusp28, Ramac, Dppa4, Thsd7a, Samd7, Erich5, Erap1, ZNF282, Sccpdh, Or5v1,
Paqr5, Nr2f2, Cnot6, Sgce, Chordc1, Thoc5, Slc9b1, Tor1aip2, Wdr75, Smim7, Ubald1, Mtpap, Cfap57, Abcb1b, Zfp42, Nid1, Ubr3, Lrrc3c, Trim43b, Ambra1, Zfp664, Ipcef1, Cbx6, Meis1, Unc13d,
OR5T2, Mrpl54, Bbs5, Slain1, Gapvd1, Spmip11, Sart3, Rp9, Med6, Haus1, Usp14, Sppl2a, Nucb2, Arhgef38, Pcdh10, Ckap5, Smn1, Bub1b, Mrpl52, Lgals8, PRR23B, Klf12, Spaca4, Cebpz, Olah,
Polk, MRFAP1L1, Zfp46, Ap1g1, Map7d2, Ppp2r2b, Rbm41, Ppp3r2, Rbm8a, Cenpe, Ly6g5c, Itgav, Spam1, Otogl, Ninj2, Atic, Liph, Socs4, Immp1l, Zfp692, Rorb, Pdia3, Pms1, Pla2g15, Gpn3,
Mmp19, Atp6ap1, Thap1, Snx6, Gimap1, Sh3bp2, Rfx3, Mcm3ap, Atp2b1, Gcm2, Cmss1, Copa, Snrnp70, Cabs1, Zftraf1, Fabp9, Or4k2, Asxl1, Adm2, SSX4B, Tprg1, Rad21, Rsph14, Cel, Adh7,
Sfxn4, Sfxn1, Ccer2, Map2k6, Klf1, Or6c70, Immp2l, Cd200r1, Nek4, Tulp4, Mapkap1, Stag2, Zbbx, Ifi30, Mcat, Copb1, Actl10, Pcdha4, Tub, Lrtm1, Pxdn, Rtp4, Lysmd3, Or5d3, Stk11ip,
P4ha2, Kat2b, OR10AG1, Pabpc6, Dpcd, Vta1, Azin2, Arpc1b, Cbx7, Pcdhgc5, Rab3gap2, Stradb, Igf2bp3, Pdpr, Iho1, Hbq1a, Or51q1, Pcdha3, Tbc1d8b, Tmem177, NT5C1B-RDH14, Ppcdc, Cyp51, PPP1R2B, Plppr3,
Proser3, Mrpl40, Unc93b1, Nhsl2, Myadm, RIMBP3C, Or5a1, Or2v2, Bche, Tram1, Omg, SUPT20HL2, Itpr3, Susd6, Or5m11, Cfap299, Atp23, Dhrs2, Rbm15, Aasdh, Kif20a, Tagap, Nvl, Mageb18, Tcf23,
Ipo9, Bsph1, Gfpt2, Slpi, Psme3, Tfpi2, Dgkd, Slc22a2, Tent2, Klrb1, Eya3, B3galt2, Dhrs7, Nhlrc2, M1ap, Crybg3, Etv5, Tspo, Dnajc12, Mageb6-ps, Ifna7, Agps, ZNF429, Cradd, Zc3h3,
CST9L, Trim58, Acrv1, FAM25G, Inhca, VN1R5, Nup98, Pcdhgb1, Sh3bp5l, Sox30, Adgrf4, OR5H15, Baat, Tacr1, Tbx22, Or5d14, Zfp512, Cldnd1, Kmo, Fignl1, Ift56, Zc3h14, Srp68, Gapdh, Tmco4,
Atp6v1b2, Srp54a, Tmub2, Lgals3, ZNF248, Gprc5d, Sprr3, Ppp1r12c, CTAG1B, Atrnl1, Mat2b, Acad11, Immt, Lzts1, Ints13, Oasl2, Prrc2a, Bpifa1, Zfhx2, Ccdc180, Or56a3, Actc1, Uqcc5, Or5al1, Lmo7,
Cdkn2d, ERVFRD-1, Or1n2, Ppid, St8sia4, Dstyk, Myo15a, Wwp1, Cplx4, UTP14C, Slco4a1, Ist1, Dcun1d1, Or4b1, Wdr37, Prss57, Themis, Cryab, Epc1, MAGEC3, Cgas, Ltf, Fggy, Kbtbd12, Mcf2l,
Snupn, Arhgap12, Vxn, Yju2, Syp, Pnpo, OR5J2, Rbms2, Ripor2, Mmd2, Rpl15, Tmem106b, Psmd14, Mageb2, KIF4A, Atg2a, Smim30, Gzmk, Arrb2, Ctrb1, Carmil1, Hsd17b14, Rcan2, Cfdp1, Kifc2,
Btbd18, Med17, Pus1, Anxa2, SLCO6A1, Pdgfrb, Shroom3, Myef2, Pappa, Nutf2, Trpv2, Tpst1, Ifng, Josd1, Or52r1, Zbp1, Lyst, Scimp, Pot1a, Ap3s2, Hyal3, SFTPA2, Or10g3, Aff1, Pym1,
Itih2, Rgs18, OR4F29, Sh3d19, Ing4, Nkrf, C3ar1, Ak3, Zmat2, Mmp27, Ccdc112, Taf1a, Xiap, Pwwp3b, Tcaf2, Rere, Sh3gl2, Mettl14, OR4C45, Pfas, Asns, Or9q2, Gbp2, Ttc27, Il2ra,
Stox1, Vnn1, Pcdhga9, Slc35a1, Frem3, Ncr1, Pax1, Tfec, Robo2, Pla2g2d, Cisd2, Ipo8, Vma22, Spata21, Gosr2, Oosp1, Il18r1, Cenpq, Or2w1, Colec12, Gpr176, Aen, ZNF383, RHCE, Tmem161a,
Fnbp4, Tjap1, Ddx20, Nanos2, OR5M1, TAS2R13, Slc22a14, Dmrta1, Evi2a, Tcea3, Tma16, Tac2, Garin2, Mark1, Or8a1, Gfpt1, Cfap126, Ang, Mcoln2, TCP10L, Rhbdd2, Snf8, Foxo4, OR8G5, Tspan32,
Mrps2, Bcas2, Fhip1a, Oxct1, Ntrk3, Gpatch11, Ndufs7, Rbm7, Stx11, Aadacl3, Kdelr2, Pcdhgb5, Rpl38, Ikbkb, Nr5a2, Cln8, Smco1, Tcf25, Myom3, Trim26, Fgl1, Tex30, Maea, Prkaa1, Tlcd1,
Fzr1, Omd, Clrn1, Ubtf, Dntt, Frat1, Ascl3, Fgb, Or56b2, Clec2l, Tmem128, Dennd4c, Bex4, Fbxo3, Sec14l5, Fmo4, Ralyl, Diaph1, Spred2, Smndc1, Setd2, Upk3b, Ints2, Lmna, CMTM2,
Rab23, Tbcc, Utp25, Nars1, POTEF, Mgst1, Klhdc3, Dhtkd1, Cep15, Fbxl12, Cd69, Arhgef10l, Rftn2, Bmp3, Pcdhb4, Klrc1, Dnlz, Or2h1, Mrpl4, Plekhm3, Aif1, Klk1, Or6c76, Ankrd44, Or5m9,
OR5W2, Vwa3a, Spry2, Myrfl, Pdzd2, Marchf5, Gal3st3, Pak1ip1, Cryz, Or13a1, Ap3m1, Klhl8, Ctnnbl1, Cdc25c, Apob, Olfm3, N4bp2l2, Irgm1, TCL1B, Cdc25a, ZNF345, Atad5, Nfkbiz, Carmil3, Sult2a1,
Ccdc92, Mettl4, Csta1, Ppfia1, Atp6v1e2, Dera, RBMY1D, Itgad, Ermard, Mrps11, Cstf2t, Dnase2a, Tspan8, Cyrib, Cxcr5, Acer3, Crisp3, OR5L1, Ogt, Gprc6a, Phlpp2, Zfp346, Brinp3, Prune1, Hmgcs1,
Spata17, Sepsecs, OR4X2, Scin, Cfap144, Cenpp, Srp19, Cd80, Or56a4, Polrmt, Apol7a, Frrs1, Tenm2, Arhgap17, Nopchap1, N4bp2, Zfp511, R3hdm2, Pycr3, Mettl22, Cnot6l, Emg1, Or52j3, Mfap2, Tceanc,
TCP11X1, Tuft1, Ugt1a7c, Smarcal1, Piwil4, Klhl36, Mrpl30, Atp8a2, Ccn6, Dmtf1, Lman1, Scn8a, Wee1, Or6c1, Tmem102, Tgfb3, SLFN11, Tcap, St6gal1, Trim38, Isca1, Tapbpl, Fndc7, Dlc1, Serpini2,
SIAH1, Mterf1a, Ankrd22, Ppp6r2, Or5an1, Klhl28, Spop, Kpna2, Ocm, Rnf7, Slc35b2, Capn3, Cherp, Or2d3, Lpcat1, Braf, Il1rapl2, Fam151b, Pspn, ZNF475, Lrch2, Ddx17, Srpx2, Actr5, Rtl8c,
Phf11, Pnkd, Capza1, Stpg1, Srl, Ccdc57, Rlig1, Spata31h1, Tk2, Cox17, Smpd1, Gbp6, Thrap3, Cox6b1, Or2d2, TAS2R14, Ufsp2, Tnp1, Map6, Dus3l, Slc66a2, Mtfr1, Sf3b2, Or10x1, Scamp2,
Clec10a, Abhd14a, Cmbl, Aldh9a1, Arsj, Pcdhga10, Tmem87a, H2ab2, Nlrp9b, TAS2R40, Serinc1, OR7A17, Trim67, Med15, Stx3, Meig1, Ankrd37, Polr2g, Depdc1a, Slc29a4, Grm1, Map2k2, Zbtb1, Ndfip2, Tnfrsf14,
FAM156A, Ovch2, Inpp4a, Tas2r146-ps1, Clic1, Pxk, Lbp, Ildr1, Lmod3, Mcm7, Fbxo15, Txnl4a, Tfap2d, St8sia3, Arl10, Fchsd2, Ttpal, Mrap, Sertad1, Ccdc6, Zcchc13, Tia1, Cldn12, Lyrm4, Fstl5,
Nin, Krtap5-2, Fars2, Tmem186, Cct8, Degs1, Pcyt1a, Wfdc13, Cish, Lrig2, Man1b1, Amigo1, Cav1, Rrad, Itgb4, OR10H2, Vash1, Mrpl9, Cyth4, Irf2bp1, Tex13d, Usf1, Fgf9, H4C15, Cdkal1,
Chtop, ST20-MTHFS, Sytl2, Eif1ad, Txndc12, Meis2, Cdc37, Mybpc2, Cd300e, Or6n2, OR2AK2, Dpep2nb, Or8k3, Mpeg1, F2rl2, Polr1b, Rps6ka5, Or6c75, Csnk1g3, Uba7, Erfe, Riox2, Nsun5, Wdr64, Dctd,
OR8K5, Arid5b, OR4C16, Mbd3l1, Mgme1, Lrriq4, Uba5, Cul2, CYP4F2, Chit1, Rrp1b, Gid4, TAAR8, Tcof1, Ifi211, Tpd52l2, Foxi3, Fam241a, Oxnad1, Gprasp1, Catsper4, Gpr85, Tff2, SPIN2B, Fyco1,
Spag1, Gtf3a, Gpr52, Onecut3, Klrd1, Luc7l2, Mrpl11, Lcmt1, Cklf, Ddx18, Sfta2, Oaz2, Col1a2, Msantd4, Pcdha10, Med18, Odf2, Fcer1a, Cpe, Kiss1, Ung, Crisp2, Srsf5, Neurod2, Zfp212,
Bnip3l, Ptpn3, Tmc2, Ciart, Cyb5r1, M6pr, Slc38a1, Jhy, REG1B, Insrr, Ppp1r8, Flt4, Kdm5d, Ttc29, Ttll9, Scube3, Zc4h2, Pcdhgb7, OR2T5, Ift74, Pmepa1, Rnf216, Zfyve19, OR5P2, Selenok,
Or52e4, Nxt2, Dnmt1, Stk24, Ca7, Brsk1, Fkbp6, Frmpd4, Dscam, Asb2, Ncstn, Atp13a3, Gng10, P2ry14, Exoc1, Cngb3, Nol6, Rhog, Ccdc174, Zfp428, Fastkd5, Pcnx4, Hdac4, Cdca7, Ucma,
Strada, BOLA2B, OR5T3, Uts2b, Cbx1, Nlrp14, Ccr1, Fbxo38, Gadd45gip1, Prrx1, Nubp2, Klrg1, Ppil2, Slc7a11, Ptprq, Ric8b, Fgd1, Elp2, MORC2, Tpte, Mob3a, Ikzf2, Cpa1, OR4C46, Psen2,
Kcnj16, Pter, Taf13, Vrk1, Or52a5, Dnttip2, Dimt1, TRIM6-TRIM34, Abca8b, Fbxw20, Polr3a, Tmprss7, Or8d1, Col3a1, Clec2d, Ankrd1, Tmem82, Cd79a, Hacd4, Cntn6, Cfap206, Gadd45g, Max, Ppy, Cox15,
Larp7, Tmem18, Pfkfb1, Or51b6, Rapsn, Tank, Mypn, C1galt1c1, Abtb3, Otud5, Rpf2, Kcnk10, Rnf6, FAM9B, Ilf2, Lipi, Smarca4, Ccdc172, Rad51ap2, Tfap2b, Cxcl10, Rdh16, Gsdmc, Slc25a15, Snapc4,
Sbno2, Cpne2, Ccdc77, Rimoc1, Cxcl3, Tomm22, Nhlh2, Evx1, KRTAP13-3, Onecut1, Mob1a, Hdac11, Ccdc38, Or6c6, Cylc2, ZNF25, ZNF780A, Kash5, HLA-DRB5, Itgal, Pakap, Abraxas1, Ccdc70, Aadacl4, Tm2d2,
Edrf1, Apoc2, Elapor1, Myo1d, Trpc7, Lclat1, Tcl1, Ccdc89, Vhl, ZNF747, Rps7, Cela3a, Med24, Trafd1, Cxxc4, Cd24a, Pofut3, Rspo3, Bmal1, Tmed2, Ostf1, Sf3b5, Dzip3, Ocel1, MIURF,
Iscu, Myb, Retnlb, Rbpj, Fabp2, Shc3, Ccser2, Spta1, Pate4, Glipr1, Slc10a6, Cep72, Atg3, Gcnt1, Aldh1a1, Tenm1, Muc17, CT45A10, Cbfb, Zpld1, SLFN12L, Shmt1, Coa4, Ypel5, Mpc1l,
Ndufa3, Naa25, Rbm34, Cip2a, Snip1, Tfrc, Pou2f3, Thsd4, Cwf19l1, Or4k15, Vwf, Isl2, Cdh17, Slc35d2, Prl, Fzd6, Ebf2, Pccb, Aknad1, CLEC4C, Pip4p2, Sfmbt2, Ebna1bp2, Fbxo47, Ube2d2a,
Fancm, Fsaf1, Vwa5a, Gzmb, Cacna1e, Fbln2, Galp, Acot1, Gabra2, Cbln2, Emid1, ADH1B, Il31, Cimip6, Dnajc17, Cand2, Als2cl, Map3k8, Wdr18, Kif24, Cnih4, Parp6, Kmt2d, Pebp4, Pcdhb16,
Pin4, Tmem100, Alyref, Ap1m1, Tarbp2, Tex11, Mthfd2, Cyp27a1, CYP4F12, Lnx1, Ube2v2, Tmem39a, Pcdhb7, Ncam2, Or8b12, Cmpk2, Zfp800, Plrg1, Rplp2, Gmnn, Tacr3, Fgf14, ZNF558, Prpsap2, Psma7,
Or6c65, Smim34, Neurl4, Bcl2a1a, ZNF34, Atg14, Arpc3, Mrps10, Elk4, Pacrgl, Hmmr, Pbdc1, Cul5, Antxrl, Higd2a, FAM90A19, Ttyh2, Dnajc4, DEFB128, Hs6st1, Cfhr1, Tal1, Tmx3, Onecut2, Gnrh1,
Pdpk1, Bcl6, OR7G3, Slc48a1, Rptor, Mtmr4, OR8G3, Tecta, Strc, HLA-DQB2, Il10, Gtf2a1, Pigs, Or3a1, Pdhx, Pick1, OR8H3, Phf6, Runx1, Imp4, Commd3, ADH6, Jchain, Mrpl13, Card6,
Slc10a2, Elp4, Osr1, Champ1, Phb1, Tll1, Pde3a, Prpf19, Tram1l1, Mtm1, Or51f1, Kansl1, Mta3, Pcdhgc4, Ptpn1, Cnga4, Slc4a7, Swt1, Ssr2, Tmcc2, Nampt, Rnase1, Haus5, Mrpl10, Nupr2,
Fem1c, HLA-DMB, Extl2, Vps72, Msantd3, Riok1, Ccdc93, ZNF362, Csde1, Rpgrip1, Prnp, Cage1, Ctxnd2, Tnrc18, Rnase6, Dio2, Amtn, Pde4c, Mrln, Pfkfb2, Rab11a, Otol1, Pi16, C1d, Kctd4,
Anapc5, Plod3, Ocrl, Atp5mc2, Or10g6, Colgalt1, Hif1a, Pcdhb9, Ska3, OR4A16, Slc25a36, Tspan6, Med4, Bcorl1, Sapcd2, Apof, Rpl35, Pls3, Spaca3, Cd40lg, Cmc1, Pik3c3, Plekhs1, Orm2, Parl,
Serpina1f, Tekt1, Abcc1, Rpap3, Acod1, Cimap2, Trib2, Cstf3, Samsn1, Nipal3, Maco1, Akap14, Hsd17b12, Esco2, Nkd1, Myh14, Gbp4, Ifrd2, Or9i1, Gpld1, Pom121, Ankrd35, Supt20, Uqcc2, Srrt,
KRTAP10-11, Cpa4, Fn1, Vegfd, Spcs2, Mdm4, Nell1, Rer1, Adgrl3, Dclre1a, ISOC2, Il11ra1, Ciroz, Ppp2r5a, Lrrc66, Fanca, Cox7b2, Slc36a4, Cytip, Serpinb9, Fam107b, Rad54l, Rilpl2, Idh3a, Tsc22d4,
Nlk, Spesp1, Zcchc10, Mad2l1, Chia1, Mllt10, Pzp2, Bscl2, Fig4, Pigk, Smox, Ctc1, FPGT-TNNI3K, Ube2u, Znhit3, DYNLT1, Tdo2, STEAP1B, Lipt1, Extl1, Kpna3, Nasp, Pkhd1, Or10a2, Klkb1,
Dusp10, Scn9a, Pofut2, Slc25a14, Creb3l3, Hsd17b6, Hspa13, Prkcsh, Gdi2, Cdc123, Fgf12, Mapre2, Ccdc81, Nlrp4e, ZNF395, Rft1, Parp1, Dhrs3, Rc3h1, Aim2, Il7, Mrgprx1, Camsap3, Nrf1, Psmb3,
Alkbh5, Smarcd2, Mrpl14, SLCO1A2, Slitrk1, Mrps17, Lpin2, REG1A, B3gnt7, Asb5, Or1n1, Pola1, Cgnl1, Tm4sf19, Fign, Zkscan8, Coq2, SERPINB1, Cd1d1, Slc25a38, Hsd3b1, Or10ad1, Ldlr, Zfx, Slc13a4,
C4a, Or6s1, SERPINB3, Eva1c, Tceal6, Rai2, CYP2J2, Wdr59, Igsf8, Fgfr4, Pcbd2, Cpb1, Neb, Copz2, TVP23C-CDRT4, Ddx19b, Ccdc106, Fam219b, Setx, Mtcl3, OR5K4, KIAA1755, Kmt5c, Dsg1a, Postn,
Ogn, Rnaseh1, Aurkaip1, Pdhb, Mrps14, Ly6l, Pex19, SERPINA3, Or2a14, Slc15a2, Spmip5, Il33, Slu7, Rhbdf2, Efcab7, Pygl, Mettl27, Slc35a5, Ap2m1, Tm9sf4, Sv2b, Gtf2ird1, Spag16, Bbc3, Agmat,
Dpy19l2, Ttc23, Trmt1l, Edem3, Ndufab1, Zkscan4, Zfp207, Cdk2ap1, Psmb1, OR5K2, Rnf103, Klf17, Rhobtb1, Rbm12b1, Tubb4a, ZNF510, Prr14, Tjp2, Or4e1, Hdac1, Gstm1, Hlx, Bcas1, Plekhg1, Btnl4,
Chaf1b, Rsph4a, Uprt, Tmsb10, KRTAP4-5, Il17rd, Pla2g1b, Glt8d2, Mcm10, Pnldc1, Adamts4, Fbxo30, Dapp1, Arl6ip1, TNFRSF10D, Ces1g, Rgsl1, FCGR2C, Impa2, Anxa1, Ctps1, Pikfyve, Cntnap4, Prodh2, Prox1,
Slc30a7, Zp3, Trim68, Gripap1, Cep135, Tmbim4, Rhobtb2, Actr8, OR4C6, Adamts8, Tceal1, OR8U1, Nme6, Snx10, Mycbp, S100g, Gaa, Tspan31, Gcm1, Ascc1, Rad51, Adam20, Lrrc20, Atosa, Actbl2,
Dguok, Dot1l, Vcam1, Tbp, Plppr2, Elavl2, Exd1, Prss54, Pabpn1, Cdh23, Eif2b3, DEFB132, OR7G1, Ubl3, DEFB110, H2bc4, Zfp771, Bpnt1, Zfp628, Gp2, Otud4, Col27a1, Ccdc201, Glra2, Pja2,
Slc22a16, Phgdh, Thra, Fxr2, Lsp1, Ilk, Six6, Vit, Golt1a, Acot13, Bcl11b, Sumo1, Pan3, Or4l1, Rtn3, Pcdhga1, Arhgdig, Flii, Exosc4, Poc1b, Gnb1l, Atcay, Zc3h10, Nit2, Dnajc13,
Pdpn, Btbd10, Raet1e, Nom1, Ccl27a, Elovl3, Gimap6, GTF2IRD2B, Slc30a3, Or1s2, Ikzf4, Lmf1, Pomp, Asmt, Wfikkn1, Clec4n, Opcml, Galnt11, Tctn2, Spata31g1, Eci1, Pcdhgb2, Taf1d, Or4c11, Mettl8,
Cabcoco1, Ormdl1, Or5c1, Meikin, Actl7a, Gmps, H2al3, Zfp64, Lrrc46, Dpp8, Klhl13, Frmd4a, Cd55, Serpinb6a, Aldh7a1, KHDC1L, Uba2, Uba1, Hdhd3, LTO1, Olfml1, Slc67a1, Aga, Aqp5, Cftr, Pde6b,
Hspe1, Ell2, Csmd3, Tnip1, Jag1, Nae1, Cpa2, Foxm1, Nudt5, Pnkp, CEACAM21, Mgat5, Amelx, Fer1l5, OR5AC2, Slc6a4, Vdac2, SLC9C2, Tlr6, TAS2R10, Pgghg, Lrtm3, Chek1, Polr3c, Pmm2,
Uqcrq, Fcmr, Zkscan1, Gje1, Cdkl5, Abca6, Eapp, Alg13, Plcl2, Mmut, Gpx1, Or10d3, Pros1, Aurkb, Txk, Adck5, Stard3nl, Ogfr, Msantd5, Or5b3, Adam9, Pcdhb5, Csmd2, Trim5, Tox4,
Slc17a2, Bpifa3, Brdt, Dynlt2b, OR7G2, Fanci, Stap1, Ephx1, C1qtnf5, Unc5c, Reps1, Cmtm6, Rbbp6, OR51V1, Zfp36, Rrm1, Ppp4r3c1, Ifit1bl2, Zc3hc1, Kdm4d, TMEM191B, Thy1, Ccnt1, Clxn, Dtwd2,
Pgbd5, Slc35b1, Tubg2, Mcmbp, Trerf1, Shbg, Gnpat, OR14A2, Bicra, Xrra1, Lmtk2, Coil, Cnnm4, Pigg, Sycp1, PMF1-BGLAP, Atxn1l, Zfp423, Mocs1, Or52e2, Slc39a3, Zfand6, Espl1, Usp49, Tespa1,
Pgm1, Aebp2, Rab38, Ndc1, Hrob, Zfp865, Pabpc4l, Atp8b4, Or5i1, Tiprl, Rnaseh2c, Mrps18b, Slf2, Ccdc39, Zhx2, Usp44, Rnf39, Cfap96, Ppp1r15b, UGT1A3, Mtor, Cyp27b1, Ipo7, Tyrp1, Dkc1,
Bhmt, Snx5, Hvcn1, Nop58, Col28a1, Or9k2, Dhx34, Mttp, Esr1, Ebpl, CCL21, Soat1, Vwa5b2, S1pr4, Pwwp3a, Catsperz, DEFB4B, Hikeshi, Havcr1, Sox6, Prpf4b, Or52n2, Miga2, Hlf, Slc34a2,
Naalad2, Cog6, Nup153, Slc75a1, Hoxd3, A4gnt, Aldh4a1, Tmem143, Plpp1, Polr1a, Il15, Ccni, Rdm1, Grin2d, Drd3, Nudcd2, Cdk6, Bcl2l14, Nsd3, Or2c1, Lep, Ppfibp2, Malrd1, Sp8, Slc44a2,
Trem2, Lrrc43, LILRB5, Ipo11, Zfp30, Dohh, Grid2ip, Gipc3, Hspb1, Impg2, Zfp637, Oas1b, Cwc22, Mitd1, Epha7, S100a9, Il1b, Ccdc146, Or10q1, Retn, LCE7A, Zfp521, Agr2, OR52E6, Caln1,
Npvf, Nek8, Pcdhga5, Cpvl, PGAM4, Magea10, Elp3, Kdg4, Znhit6, Scrn2, Tmem156, Ssb, Ccdc200, Agl, Sycp2, Zfp143, Gcnt3, Hycc1, Cep250, Tnfsf15, Ift88, SLC22A9, Foxa1, CLDN34, Aste1,
Tfe3, Vpreb3, Tmem169, Arl14ep, Nrl, Calb2, Or2y1, Pla2g2a, Tsga13, Ager, Syngr1, Eif3d, Aars1, Prss2, Fdcsp, Dspp, Gltpd2, Cwh43, Pyroxd1, Eif1ax, Usp15, Hexim2, Gpr26, Gpr19, Vipas39,
Mrpl57, Nat8, Psmc6, Esrp1, Or52p1, Trim2, Abhd14b, Fgf10, Erbin, Lrrtm4, KRTAP4-3, Nop10, EIF3CL, Polr1d, Ybey, Sgk3, Prpf38a, Arl2bp, VN1R4, Pkig, Col5a2, Vps4b, Or4f17, Ola1, Hsd17b13,
Eqtn, Tmem131, Fbxo27, Pmch, Pbld1, Mstn, Tagln, Rnf167, Ern1, Rhno1, Pde7b, Dhx36, Serpine2, Mdc1, Kcnh8, Tmem276, Or11h6, Scpep1, Commd7, Rpl28, Cnot2, Il5, Crebzf, Or2a25, Or6n1,
OR5F1, Gipr, Cdh13, Hoxd4, OR14C36, Nanos1, Tspan12, Atg16l1, Spmip3, Brix1, Shh, Ccnb3, Garem2, Nr5a1, Wdr62, Gnat2, Kdm5b, Rpl29, Zfp354a, Dynlrb1, Rpap2, Spag6, Garin1a, Rnf125, Brd8,
Prkd2, Cdh19, Rab34, Ska1, Slc7a8, Slc25a11, Rps15, Cldn10, OR10G2, Klk5, Slc22a8, Sarm1, Cxxc1, Fgd5, Prss21, Obi1, Zscan18, Rnf19a, Fam177a, Glrb, Senp6, Zbtb12, Drc2, Atp10b, FAM236B,
Apba3, Or2a12, Polr1f, Arf5, Pds5b, Tecrl, Colgalt2, Ctnnd1, Rpl6, Lum, Tmppe, Izumo2, Hc, Ccdc141, Igf2bp1, Anxa5, Slc9a7, Abcc6, Adrm1, Kif4-ps, Itpkb, Oaz1, Lztr1, Ubox5, DYNLT2,
OR7D4, Plekha3, Pttg1, Bltp2, Akr1b10, Dlx3, Araf, Mtmr6, Hao1, Zc3h8, Mtap, Mapk10, Slc22a13, Psmd12, Tnfsf9, Usp32, Cadps2, Scg3, Gclc, Mmp13, Potefam1, Pfkfb4, Fam3b, OR4C5, H1f3,
Csnk1g1, Adss2, Sirt1, Dipk1c, Nop16, Zfand1, Rnf133, Nup58, Or8u3, SMIM10L2B, Med12, Kntc1, Togaram2, Kcnk15, Drosha, Setd1b, Tmem183a, Or4c15, Dalrd3, Ccdc50, Cltrn, Sebox, Pcdhgc3, Eif4a3, Mfsd12,
Emcn, Cd164, Fosl2, Nrdc, Plp1, Ddi1, Gdf9, SPATA31F1, Galr2, Poll, Ripor3, Trak2, OR2A1, Or10a3, Rbm27, Or51m1, Cdc6, Agxt, Pof1b, Fam117a, RNF113A, CES2, Ccdc17, Zfp128, Prdm6,
Cldn7, Tmem45a, Oscp1, Gemin2, Pcdhga8, Cort, ZNF233, Srfbp1, Msrb2, Fgfr1op2, Snapc1, Magohb, Serpinb11, Slamf1, Cops2, Or8d2, Coro1a, Slc6a20b, Barhl2, Nemp2, Zfp775, Ankrd23, Pecr, Mcl1, Ctss,
Oaz3, Acp6, Pja1, Rxylt1, Ccl7, Gdpd4, Csf2rb, Trip4, Grpel2, Lrrc8d, Csrnp1, OR13C8, Pcdha5, Tufm, Tmprss15, Trip12, Ticam1, Pglyrp3, Faim, Gab2, Kat6b, Or2w3, Pomt1, Hrc, Catsper2,
Pcdhga6, Ercc2, Exph5, Psip1, OR2T7, Or6x1, Nfat5, Riok2, Mreg, Acads, Gtpbp3, Tspan13, Cbr1, Dffa, Mblac1, Sec24c, Pfdn5, Trnt1, Fbxl8, Arhgap6, Ece2, Efcab5, KIAA0408
